Organism: Danio rerio
Source: Alliance of Genome Resources disease annotations
Evidence codes: IEA electronic annotation

Associated genes (2):
- atxn1a (ataxin 1a): implicated via orthology, IEA based on ATXN1 (Hsa), Atxn1 (Mmu)
- atxn1b (ataxin 1b): implicated via orthology, IEA based on ATXN1 (Hsa), Atxn1 (Mmu)

Disease: spinocerebellar ataxia 1
An autosomal dominant cerebellar ataxia that is characterized by ataxia, dysarthria, dysphagia, dystonia and peripheral neuropathy that begins in early adulthood, has material basis in the expanded (CAG)n trinucleotide repeat of ataxin-1 gene on chromosome 6p22.
Identifier: DOID:0050954
Synonyms: ATXN1-RELATED CONDITION; cerebelloparenchymal disorder I; CPD1; Menzel type OPCA; olivopontocerebellar atrophy I; olivopontocerebellar atrophy IV
Parent terms: is a autosomal dominant cerebellar ataxia
